cellular response to ionizing radiation
Canis lupus familiaris, Gene Ontology annotations

Any process that results in a change in state or activity of a cell (in terms of movement, secretion, enzyme production, gene expression, etc.) as a result of a ionizing radiation stimulus. Ionizing radiation is radiation with sufficient energy to remove electrons from atoms and may arise from spontaneous decay of unstable isotopes, resulting in alpha and beta particles and gamma rays. Ionizing radiation also includes X-rays.

Identifier: GO:0071479
Synonyms: cellular response to ionising radiation; cellular response to ionizing radiation stimulus
Parent terms: is a response to ionizing radiation; is a cellular response to radiation
Child terms with annotated genes: cellular response to gamma radiation (10); cellular response to X-ray (4)
Aspect: biological process
Evidence codes: IBA biological aspect of ancestor; IEA electronic annotation; ISS sequence or structural similarity

Genes annotated directly (3):
- RAD51 (RAD51 recombinase): involved in, ISS; IEA
- CNOT12 (CCR4-NOT transcription complex subunit 12): involved in, IBA; IEA
- RAD9A (RAD9 checkpoint clamp component A): involved in, IBA; IEA

Genes annotated directly: involved in, IEA (16):
- TANK (TRAF family member associated NFKB activator)
- NET1 (neuroepithelial cell transforming 1)
- RHNO1 (RAD9-HUS1-RAD1 interacting nuclear orphan 1)
- BLM (BLM RecQ like helicase)
- LIG4 (DNA ligase 4)
- FIGNL1 (fidgetin like 1)
- CDKN1A (cyclin dependent kinase inhibitor 1A)
- RAD1 (RAD1 checkpoint DNA exonuclease)
- CLOCK (clock circadian regulator)
- ECT2 (epithelial cell transforming 2)
- EEF1D (eukaryotic translation elongation factor 1 delta)
- BRCA1 (BRCA1 DNA repair associated)
- RHOB (ras homolog family member B)
- INO80 (INO80 complex ATPase subunit)
- TNF (tumor necrosis factor)
- INTS7 (integrator complex subunit 7)

Further genes annotated to more specific terms (13):
- TMEM109 (transmembrane protein 109)
- ATM (ATM serine/threonine kinase)
- XRCC5 (X-ray repair cross complementing 5)
- NIPBL (NIPBL cohesin loading factor)
- ATR (ATR serine/threonine kinase)
- WRN (WRN RecQ like helicase)
- XRCC6 (X-ray repair cross complementing 6)
- HRAS (HRas proto-oncogene, GTPase)
- MAP3K20 (mitogen-activated protein kinase kinase kinase 20)
- SFRP1 (secreted frizzled related protein 1)
- EGR1 (early growth response 1)
- YAP1 (Yes1 associated transcriptional regulator)
- SFRP2 (secreted frizzled related protein 2)
